# fructose transmembrane transport

Organism: Rattus norvegicus
Source: Gene Ontology annotations
Aspect: biological process
Evidence codes: IBA biological aspect of ancestor; IDA direct assay; IEA electronic annotation; IEP expression pattern; ISO sequence orthology; ISS sequence or structural similarity

The directed movement of fructose into, out of or within a cell, or between cells, by means of some agent such as a transporter or pore. Fructose exists in a open chain form or as a ring compound. D-fructose is the sweetest of the sugars and is found free in a large number of fruits and honey.

Genes annotated directly (7):
- Slc26a5 (solute carrier family 26 member 5): involved in, IDA PMID:12938672
- Slc2a2 (solute carrier family 2 member 2): involved in, IEP PMID:12095416; ISS; ISO
- Slc2a5 (solute carrier family 2 member 5): involved in, IEP PMID:11518678; IDA PMID:8333543; IEA; IBA; 1 more
- Slc2a7 (solute carrier family 2 member 7): involved in, ISO
- Slc2a8 (solute carrier family 2 member 8): involved in, ISS; IEA; ISO
- Slc2a9 (solute carrier family 2 member 9): involved in, ISO
- Slc5a10 (solute carrier family 5 member 10): involved in, IEA

Shown not to apply (3):
- Slc2a7 : involved in, ISS; ISO
- Slc2a9 : involved in, ISO
- Slc2a3 (solute carrier family 2 member 3): involved in, ISS; ISO

Identifier: GO:0015755
Parent terms: is a hexose transmembrane transport
Child terms with annotated genes: fructose import across plasma membrane (1)
